Mafb
Mus musculus, miEAA, TransmiR Transcription factors precursor

microRNAs (75):
- mmu-mir-101c
- mmu-mir-1191b
- mmu-mir-1192
- mmu-mir-1199
- mmu-mir-12196
- mmu-mir-12201
- mmu-mir-151
- mmu-mir-15a
- mmu-mir-16-1
- mmu-mir-1893
- mmu-mir-1894
- mmu-mir-1930
- mmu-mir-1942
- mmu-mir-1948
- mmu-mir-1956
- mmu-mir-1970c
- mmu-mir-207
- mmu-mir-21a
- mmu-mir-22
- mmu-mir-223
- mmu-mir-26b
- mmu-mir-3064
- mmu-mir-3065
- mmu-mir-3082
- mmu-mir-3084-1
- mmu-mir-330
- mmu-mir-339
- mmu-mir-342
- mmu-mir-3473e
- mmu-mir-3473g
- mmu-mir-3971
- mmu-mir-497b
- mmu-mir-511
- mmu-mir-5122
- mmu-mir-5125
- mmu-mir-5129
- mmu-mir-5130
- mmu-mir-5135
- mmu-mir-5615-1
- mmu-mir-5617
- mmu-mir-5623
- mmu-mir-6236
- mmu-mir-6353
- mmu-mir-6361
- mmu-mir-6376
- mmu-mir-6391
- mmu-mir-652
- mmu-mir-6539
- mmu-mir-6541
- mmu-mir-688
- mmu-mir-6911
- mmu-mir-6928
- mmu-mir-6958
- mmu-mir-6961
- mmu-mir-6963
- mmu-mir-6964
- mmu-mir-6973a
- mmu-mir-6993
- mmu-mir-6999
- mmu-mir-7011
- mmu-mir-7012
- mmu-mir-7024
- mmu-mir-7038
- mmu-mir-704
- mmu-mir-7040
- mmu-mir-7042
- mmu-mir-7047
- mmu-mir-7057
- mmu-mir-7066
- mmu-mir-7081
- mmu-mir-7084
- mmu-mir-7115
- mmu-mir-7682
- mmu-mir-7687
- mmu-mir-8111
